# glycine biosynthetic process

Organism: Homo sapiens
Source: Gene Ontology annotations
Aspect: biological process
Evidence codes: IBA biological aspect of ancestor; IDA direct assay; IEA electronic annotation; IGI genetic interaction

The chemical reactions and pathways resulting in the formation of glycine, aminoethanoic acid.

Genes annotated directly (5):
- AGXT2 (alanine--glyoxylate aminotransferase 2): involved in, IDA PMID:20018850
- HAO1 (hydroxyacid oxidase 1): involved in, IEA
- SHMT1 (serine hydroxymethyltransferase 1): involved in, IEA; IBA
- SHMT2 (serine hydroxymethyltransferase 2): involved in, IGI with UniProtKB:G3HW36 PMID:19513116; IEA; IBA
- AGXT (alanine--glyoxylate aminotransferase): involved in, IDA PMID:22198249; IBA

Identifier: GO:0006545
Synonyms: glycine anabolism; glycine biosynthesis; glycine formation; glycine synthesis
Parent terms: is a glycine metabolic process; is a serine family amino acid biosynthetic process; is a proteinogenic amino acid biosynthetic process
